microRNA set: Gmppa
Species: Rattus norvegicus
Database: miEAA, miRTarBase mature

microRNAs (1):
rno-miR-378a-3p
